Organism: Homo sapiens
Source: Rat Genome Database disease ontology annotations
Evidence codes: EXP inferred from experiment; IAGP association of genotype and phenotype

Genes annotated directly (1):
- DIAPH2 (diaphanous related formin 2): EXP from CTD; IAGP from ClinVar; IAGP from OMIM; 2 more

Disease: primary ovarian insufficiency 2A
A primary ovarian insufficiency that has material basis in mutation in the DIAPH2 gene on chromosome Xq22.
Identifier: DOID:0080858
Synonyms: DIAPH2-RELATED CONDITION; POF2A; premature ovarian failure 2A
Parent terms: is a X-linked dominant disease; is a primary ovarian insufficiency
